Organism: Homo sapiens
Source: miEAA, HMDD precursor

microRNAs (2):
hsa-mir-155, hsa-mir-21

microRNA set: Allergic Contact Dermatitis
